Organism: Mus musculus
Source: Alliance of Genome Resources curated wild-type expression (part 5 of 7)
Aspect: anatomical structure

Genes expressed here, continued:
- Syt7: (TS22, RNA in situ) PMID:14681479
- Tead3: (TS21, RNA in situ) PMID:15618518
- Khdrbs1: (TS27, RNA in situ) PMID:16033648
- Tubb3: (TS23, immunohistochemistry) PMID:29911180; (TS23, immunohistochemistry) PMID:35036403; 1 more
- Eif3h: (TS28, RNA in situ) PMID:16602821
- Tnks2: (TS28, knock-in reporter) PMID:24194600
- Gins1: (TS22, RNA in situ) PMID:14681479
- Grtp1: (TS28, RNA in situ) PMID:16602821
- Cemip2: (TS22, RNA in situ) PMID:17953485; (TS22, RNA in situ) PMID:14681479
- Cerk: (TS22, RNA in situ) PMID:14681479
- Dbnl: (TS28, RNA in situ) PMID:16602821
- Ppfia2: (TS28, western) PMID:21618221; (TS28, immunohistochemistry) PMID:21618221
- Baiap2: (TS28, RNA in situ) PMID:16602821
- Lmo1: (TS22, RNA in situ) PMID:14681479; (TS26, RNA in situ) PMID:1507224; 2 more
- Cryzl1: (TS22, RNA in situ) PMID:14681479
- Stk38: (TS28, knock-in reporter) PMID:24194600
- Map3k5: (TS28, RNA in situ) PMID:16602821
- Lrig2: (TS28, RNA in situ) PMID:16602821
- Spire2: (TS25, RNA in situ) PMID:20723621; (TS28, RNA in situ) PMID:20723621; 1 more
- Gys1: (TS22, RNA in situ) PMID:14681479
- Asf1b (anti-silencing function 1B histone chaperone): (TS21, RNA in situ) PMID:15618518
- Hgd: (TS22, RNA in situ) PMID:14681479
- Ferd3l: (TS26, RT-PCR) PMID:11472856; (TS28, RT-PCR) PMID:11472856
- Fem1c: (TS28, RNA in situ) PMID:16602821
- Cyp2u1: (TS28, knock-in reporter) PMID:24194600
- Plxna3: (TS28, RNA in situ) PMID:16602821; (TS22, RNA in situ) PMID:14681479
- Nlrp3: (TS28, RNA in situ) PMID:16602821
- Tmem130: (TS22, RNA in situ) PMID:30635555
- Pcgf1: (TS28, knock-in reporter) PMID:24194600
- Snrnp70: (TS27, RNA in situ) PMID:16033648
- Dmtf1: (TS28, RNA in situ) PMID:16602821
- Podxl: (TS24, RNA in situ) PMID:15661640; (TS22, RNA in situ) PMID:15661640; 3 more
- Cdc34: (TS28, knock-in reporter) PMID:24194600
- Crim1: (TS28, RNA in situ) PMID:16602821
- Pip5k1a (phosphatidylinositol-4-phosphate 5-kinase, type 1 alpha): (TS22, RNA in situ) PMID:14681479
- Bak1: (TS28, RNase protection) PMID:11278671
- Fabp5: (TS28, RNA in situ) PMID:16602821
- Tardbp: (TS27, RNA in situ) PMID:16033648
- Rbm4b: (TS28, knock-in reporter) PMID:24194600
- Tab2: (TS22, RNA in situ) PMID:14681479
- Arpp21: (TS28, RNA in situ) PMID:16602821
- Rnf25: (TS28, knock-in reporter) PMID:24194600
- Efna4: (TS28, RNA in situ) PMID:16602821
- Nbr1 (NBR1, autophagy cargo receptor): (TS28, RNA in situ) PMID:16602821
- Ccdc28a: (TS28, knock-in reporter) PMID:24194600
- Isca1 (iron-sulfur cluster assembly 1): (TS28, knock-in reporter) PMID:24194600
- Tgif2 (TGFB-induced factor homeobox 2): (TS22, RNA in situ) PMID:14681479; (TS21, RNA in situ) PMID:15618518
- Ctcf (CCCTC-binding factor): (TS27, RNA in situ) PMID:15618518; (TS21, RNA in situ) PMID:15618518
- Akap8l: (TS28, RNA in situ) PMID:16602821
- Borcs6: (TS28, knock-in reporter) PMID:24194600
- Vwc2l: (TS28, RNA in situ) PMID:19852960
- Dhx57: (TS28, RNA in situ) PMID:16602821
- Nefl: (TS28, RNA in situ) PMID:7720210
- Rrm1: (TS22, RNA in situ) PMID:14681479
- Cer1: (TS22, RNA in situ) PMID:17953485; (TS22, RNA in situ) PMID:14681479
- Rnf220: (TS21, RNA in situ) PMID:15618518; (TS27, RNA in situ) PMID:15618518
- Doc2g: (TS28, RNA in situ) PMID:16602821
- Lta4h: (TS22, RNA in situ) PMID:14681479
- Mylip: (TS22, RNA in situ) PMID:14681479; (TS28, knock-in reporter) PMID:24194600
- Sf3b1: (TS27, RNA in situ) PMID:16033648
- Cfap410: (TS22, RNA in situ) PMID:14681479
- Ugp2: (TS22, RNA in situ) PMID:14681479
- Ivd: (TS22, RNA in situ) PMID:14681479
- Prnp: (TS28, immunohistochemistry) PMID:20394048; (TS27, immunohistochemistry) PMID:20394048; 2 more
- Tmod2: (TS28, knock-in reporter) PMID:24194600
- Lmx1b: (TS22, RNA in situ) PMID:14681479; (TS27, RNA in situ) PMID:15618518; 1 more
- Dock2: (TS28, RNA in situ) PMID:16602821
- Phf24: (TS28, RNA in situ) PMID:16602821
- Pgam2: (TS22, RNA in situ) PMID:14681479
- Gdf11 (growth differentiation factor 11): (TS28, RNA in situ) PMID:10072786; (TS20, RNA in situ) PMID:10072786; 2 more
- Fasn (fatty acid synthase): (TS22, RNA in situ) PMID:14681479
- Gfap: (TS26, immunohistochemistry) PMID:22371696; (TS28, immunohistochemistry) PMID:20667107; 2 more
- Baz1b: (TS21, RNA in situ) PMID:15618518; (TS28, RNA in situ) PMID:16602821
- Prps2: (TS28, RNA in situ) PMID:16602821
- Syt3: (TS22, RNA in situ) PMID:14681479
- Pla2g7: (TS22, RNA in situ) PMID:14681479
- Zfp346: (TS28, knock-in reporter) PMID:24194600
- Pag1: (TS28, RNA in situ) PMID:21915273
- Ip6k2: (TS22, RNA in situ) PMID:14681479
- Pdk3: (TS22, RNA in situ) PMID:14681479
- Pold1 (polymerase (DNA directed), delta 1, catalytic subunit): (TS22, RNA in situ) PMID:14681479
- Idh3a: (TS22, RNA in situ) PMID:14681479
- Atp5mc3: (TS22, RNA in situ) PMID:14681479
- Arf6: (TS28, RNA in situ) PMID:16602821
- Sgk3: (TS22, RNA in situ) PMID:14681479
- Rnf112: (TS28, knock-in reporter) PMID:24194600
- Pip5k1b: (TS28, RNA in situ) PMID:15018809
- Cdkl4: (TS28, knock-in reporter) PMID:24194600
- Srsf10: (TS27, RNA in situ) PMID:16033648
- Plxnc1: (TS26, RNA in situ) PMID:28558017; (TS27, RNA in situ) PMID:15618518; 4 more
- Tacr1: (TS22, RNA in situ) PMID:14681479
- Snrpa1: (TS27, RNA in situ) PMID:16033648
- Dcx: (TS28, RNA in situ) PMID:16602821; (TS21, immunohistochemistry) PMID:18231966
- Celf6 (CUGBP, Elav-like family member 6): (TS27, RNA in situ) PMID:16033648
- Vim: (TS22, RNA in situ) PMID:14681479; (TS21, immunohistochemistry) PMID:18231966
- Gata3: (TS22, RNA in situ) PMID:14681479; (TS21, RNA in situ) PMID:15618518; 1 more
- Etv3: (TS21, RNA in situ) PMID:15618518; (TS28, RNA in situ) PMID:16602821
- Septin6: (TS28, RNA in situ) PMID:16602821
- Dusp6: (TS28, RNA in situ) PMID:16602821
- Rora: (TS28, RNA in situ) PMID:16602821; (TS28, RNA in situ) PMID:9220474; 13 more
- Mast2: (TS28, RNA in situ) PMID:16602821
- Pafah1b3: (TS25, RNA in situ) PMID:22522921; (TS21, RNA in situ) PMID:20725507; 4 more
- Krt19: (TS28, RNA in situ) PMID:16602821
- Lrrc47: (TS28, RNA in situ) PMID:16602821
- Slc22a8: (TS22, RNA in situ) PMID:14681479
- Ccr4: (TS28, RNA in situ) PMID:16602821
- Skil: (TS28, RNA in situ) PMID:16602821
- P4hb: (TS22, RNA in situ) PMID:14681479
- Pak6: (TS28, RNA in situ) PMID:16602821
- Ap2b1: (TS28, RNA in situ) PMID:16602821; (TS22, RNA in situ) PMID:14681479
- Atp6v0b: (TS22, RNA in situ) PMID:14681479
- Mak16: (TS27, RNA in situ) PMID:16033648
- Chl1: (TS28, RNA in situ) PMID:10103075; (TS28, RNA in situ) PMID:16602821
- Foxp2: (TS28, RNA in situ) PMID:12687690; (TS28, RNA in situ) PMID:16602821; 5 more
- Ncoa2: (TS21, immunohistochemistry) PMID:11675124; (TS28, RNA in situ) PMID:16602821
- Rere: (TS21, RNA in situ) PMID:15618518; (TS27, RNA in situ) PMID:15618518
- Cxxc1: (TS28, RNA in situ) PMID:16602821; (TS27, RNA in situ) PMID:15618518; 1 more
- Pik3c2b: (TS22, RNA in situ) PMID:14681479
- Klk1b4: (TS28, RNA in situ) PMID:16602821
- Aplp1: (TS28, RNA in situ) PMID:16602821
- Apc2: (TS23, RNA in situ) PMID:21267068
- Hmgb3: (TS21, RNA in situ) PMID:15618518; (TS27, RNA in situ) PMID:15618518
- Dtna: (TS28, RNA in situ) PMID:16602821
- Erdr1x: (TS28, RNA in situ) PMID:16602821
- Pcbp2 (poly(rC) binding protein 2): (TS27, RNA in situ) PMID:16033648
- Rpe: (TS22, RNA in situ) PMID:14681479
- Neo1 (neogenin): (TS22, RNA in situ) PMID:14681479; (TS21, RNA in situ) PMID:9441666; 4 more
- AI593442: (TS22, RNA in situ) PMID:14681479
- Ppp2r2d: (TS28, RNA in situ) PMID:16602821
- Chkb: (TS22, RNA in situ) PMID:14681479
- Pex14: (TS22, RNA in situ) PMID:14681479
- Cbln2: (TS23, RNA in situ) PMID:16930405; (TS27, RNA in situ) PMID:16930405; 7 more
- H2-Q5: (TS28, RT-PCR) PMID:18416856
- Pcdha: (TS22, RNA in situ) PMID:14681479
- Ldb1: (TS28, RNA in situ) PMID:16602821; (TS27, RNA in situ) PMID:15618518; 1 more
- Armc10: (TS28, RNA in situ) PMID:22569362
- Acadl: (TS22, RNA in situ) PMID:14681479
- Pole3: (TS21, RNA in situ) PMID:15618518; (TS27, RNA in situ) PMID:15618518
- Actc1: (TS22, RNA in situ) PMID:14681479; (TS28, RNA in situ) PMID:16602821
- Cask: (TS22, RNA in situ) PMID:14681479
- Crh: (TS28, RNA in situ) PMID:16602821
- Ccrl2: (TS28, RNA in situ) PMID:16602821
- Dpysl4: (TS22, RNA in situ) PMID:14681479
- Npy2r: (TS28, RNA in situ) PMID:16602821
- Zfhx3: (TS27, RNA in situ) PMID:15618518; (TS21, RNA in situ) PMID:15618518; 1 more
- Snrk (SNF related kinase): (TS28, RNA in situ) PMID:16602821
- Stk16: (TS28, knock-in reporter) PMID:24194600
- Iars2: (TS22, RNA in situ) PMID:14681479
- Fxr2: (TS27, RNA in situ) PMID:16033648
- Arrdc1: (TS28, knock-in reporter) PMID:24194600
- Fgf10: (TS22, RNA in situ) PMID:14681479
- Prkn: (TS20, RNA in situ) PMID:15063093; (TS28, RNA in situ) PMID:16602821; 4 more
- Fxr1: (TS27, RNA in situ) PMID:16033648
- Tlr5 (toll-like receptor 5): (TS27, RNA in situ) PMID:16033648
- Nav2: (TS28, RNA in situ) PMID:32081718; (TS22, RNA in situ) PMID:32081718; 2 more
- Ern2: (TS28, RNA in situ) PMID:16602821
- Blk: (TS28, RNA in situ) PMID:16602821
- Dld: (TS22, RNA in situ) PMID:14681479
- Shroom1: (TS22, RNA in situ) PMID:14681479
- Map1b: (TS25, immunohistochemistry) PMID:28414797; (TS28, RNA in situ) PMID:16602821
- Actr10: (TS22, RNA in situ) PMID:14681479
- Timm22: (TS28, knock-in reporter) PMID:24194600
- Prickle1: (TS28, knock-in reporter) PMID:23420014; (TS25, RNA in situ) PMID:23420014; 1 more
- Ndufs4: (TS22, RNA in situ) PMID:14681479
- Ap3d1: (TS28, RNA in situ) PMID:16602821
- Gsk3a: (TS28, RNA in situ) PMID:16602821
- Ylpm1: (TS28, knock-in reporter) PMID:24194600
- Acp1: (TS28, RNA in situ) PMID:16602821
- Snca: (TS28, RNA in situ) PMID:16602821
- Erg (ETS transcription factor): (TS22, RNA in situ) PMID:14681479
- Enpp1 (ectonucleotide pyrophosphatase/phosphodiesterase 1): (TS28, RNA in situ) PMID:16602821
- Amer2: (TS22, RNA in situ) PMID:20503382
- Supv3l1: (TS28, knock-in reporter) PMID:19937380
- Ccn3: (TS28, RNA in situ) PMID:16602821
- Arx: (TS27, RT-PCR) PMID:31691806; (TS22, RNA in situ) PMID:17953485; 11 more
- Ndufa2: (TS22, RNA in situ) PMID:14681479
- Epha5: (TS20, RNA in situ) PMID:9221918; (TS25, RNA in situ) PMID:9221918; 3 more
- Rbm45: (TS27, RNA in situ) PMID:16033648
- Lsm7: (TS27, RNA in situ) PMID:16033648
- Htr7: (TS28, knock-in reporter); (TS28, knock-in reporter) PMID:24194600
- Slc16a1 (solute carrier family 16 (monocarboxylic acid transporters), member 1): (TS23, RNA in situ) PMID:21267068
- Tunar (Tcl1 upstream neural differentiation associated RNA): (TS23, immunohistochemistry) PMID:35036403; (TS28, immunohistochemistry) PMID:35036403
- Fam193b: (TS28, RNA in situ) PMID:16602821
- Otud6b: (TS28, knock-in reporter) PMID:28343629
- Slc35h1: (TS28, knock-in reporter) PMID:24194600; (TS28, RNA in situ) PMID:16602821
- Tal1: (TS28, immunohistochemistry) PMID:8118024
- Etv5: (TS28, RNA in situ) PMID:16602821; (TS27, RNA in situ) PMID:15618518; 1 more
- Cnbp: (TS28, knock-in reporter) PMID:24194600; (TS27, RNA in situ) PMID:16033648
- Ext1: (TS22, RNA in situ) PMID:14681479
- Irx5: (TS21, RNA in situ) PMID:15618518; (TS21, RNA in situ) PMID:11520674
- Plcl1: (TS22, RNA in situ) PMID:14681479
- E4f1: (TS22, RNA in situ) PMID:14681479
- Cdh11: (TS28, RNA in situ) PMID:16602821; (TS24, RNA in situ) PMID:8853994; 3 more
- Cpsf4l: (TS28, RNA in situ) PMID:16602821
- Zfhx4: (TS21, RNA in situ) PMID:15618518
- Hacd4: (TS28, RNA in situ) PMID:16602821
- Gpr101: (TS22, RNA in situ) PMID:14681479
- Cnih3: (TS22, RNA in situ) PMID:14681479
- Cdh9: (TS26, RNA in situ) PMID:28558017
- Pnpt1 (polyribonucleotide nucleotidyltransferase 1): (TS27, RNA in situ) PMID:16033648
- Dock3: (TS28, RNA in situ) PMID:16602821
- Cyfip2: (TS26, western) PMID:38981622; (TS28, RNA in situ) PMID:16602821
- Sdhc: (TS22, RNA in situ) PMID:14681479
- Igf2bp3: (TS27, RNA in situ) PMID:16033648
- Bmal1: (TS23, RNA in situ) PMID:21267068; (TS27, RNA in situ) PMID:15618518
- Prpf40a: (TS28, RNA in situ) PMID:16602821; (TS22, RNA in situ) PMID:14681479
- Map2k2: (TS22, RNA in situ) PMID:14681479
- Edar: (TS20, RNA in situ) PMID:12972005
- Elavl1: (TS28, RNA in situ) PMID:16602821
- Klf13: (TS22, RNA in situ) PMID:14681479
- Pttg1: (TS28, RNA in situ) PMID:16602821
- Trim3: (TS27, RNA in situ) PMID:15618518
- Shank3: (TS28, RNA in situ) PMID:25852484; (TS28, knock-in reporter) PMID:25852484
- Mtmr2: (TS28, knock-in reporter)
- Adgre1 (adhesion G protein-coupled receptor E1): (TS26, immunohistochemistry) PMID:10657302
- Pi4k2a: (TS28, knock-in reporter) PMID:19581584
- Dnajb12: (TS28, knock-in reporter) PMID:24194600
- Olfm1 (olfactomedin 1): (TS24, RNA in situ) PMID:15927402; (TS22, western) PMID:15927402; 10 more
- Fem1b: (TS28, RNA in situ) PMID:16602821
- Kirrel3: (TS25, RNA in situ) PMID:15908127; (TS25, RNA in situ) PMID:18022324; 3 more
- Slc30a3: (TS23, RNA in situ) PMID:21267068; (TS26, RNA in situ) PMID:12401442; 1 more
- Mmp16: (TS28, knock-in reporter)
- St6galnac5: (TS22, RNA in situ) PMID:14681479
- Kcnh5: (TS28, knock-in reporter); (TS28, RNA in situ) PMID:16602821
- Rgma: (TS24, RNA in situ) PMID:23457482; (TS22, RNA in situ) PMID:14749425; 3 more
- Mnx1: (TS21, RNA in situ) PMID:15618518
- Cdh3 (cadherin 3): (TS28, RNA in situ) PMID:16602821
- Slc19a1: (TS22, RNA in situ) PMID:14681479
- Jam3: (TS28, knock-in reporter) PMID:24194600
- Tcf12: (TS22, RNA in situ) PMID:14681479; (TS21, RNA in situ) PMID:15618518; 1 more
- Pvalb: (TS28, immunohistochemistry) PMID:29184203; (TS28, RNA in situ) PMID:16602821; 1 more
- Cysltr1: (TS28, RNA in situ) PMID:16602821
- Lsm4 (LSM4 homolog, U6 small nuclear RNA and mRNA degradation associated): (TS27, RNA in situ) PMID:16033648
- Ndn: (TS20, immunohistochemistry) PMID:24039599; (TS28, northern) PMID:1394972; 5 more
- Inppl1: (TS22, RNA in situ) PMID:14681479
- Myo1b: (TS28, RNA in situ) PMID:16602821
- Resp18 (regulated endocrine-specific protein 18): (TS28, knock-in reporter) PMID:24194600; (TS28, RNA in situ) PMID:16602821
- Prmt8: (TS27, RNA in situ) PMID:16033648
- Nlgn3: (TS28, RNA in situ) PMID:16602821
- Ank2 (ankyrin 2, brain): (TS28, RNA in situ) PMID:16602821
- Ctsl (cathepsin L): (TS28, RNA in situ) PMID:16602821
- Kcnj9: (TS28, RNA in situ) PMID:16602821
- Neto2: (TS27, RNA in situ) PMID:28558017; (TS23, RNA in situ) PMID:28558017; 5 more
- Mtmr1 (myotubularin related protein 1): (TS28, knock-in reporter); (TS22, RNA in situ) PMID:14681479
- Rbfox3: (TS21, RNA in situ) PMID:16033648; (TS28, RNA in situ) PMID:16602821; 4 more
- Cux1: (TS27, RNA in situ) PMID:15618518; (TS22, RNA in situ) PMID:14681479; 2 more
- Lpar2 (lysophosphatidic acid receptor 2): (TS28, RNA in situ) PMID:16602821
- Gabra5: (TS28, RNA in situ) PMID:21862448
- Hsf4: (TS28, knock-in reporter) PMID:24194600
- Zbtb20: (TS21, RNA in situ) PMID:15618518; (TS28, RNA in situ) PMID:16602821; 2 more
- Cpsf1: (TS27, RNA in situ) PMID:16033648
- Myb (Myb proto-oncogene, transcription factor): (TS22, RNA in situ) PMID:14681479; (TS28, RNA in situ) PMID:16602821
- Cast: (TS28, knock-in reporter) PMID:24194600
- Prdm15: (TS21, RNA in situ) PMID:15618518
- Pla2g4e: (TS22, RNA in situ) PMID:14681479
- Cox7c: (TS28, knock-in reporter) PMID:24194600
- Foxj1: (TS21, RNA in situ) PMID:15618518
- Cdon: (TS28, RNA in situ) PMID:16602821
- Wac: (TS28, western) PMID:37402055
- Aqp11: (TS28, knock-in reporter) PMID:24194600
- Jag2: (TS28, RNA in situ) PMID:16602821
- Cbfa2t2 (CBFA2/RUNX1 translocation partner 2): (TS22, RNA in situ) PMID:14681479; (TS21, RNA in situ) PMID:19618476
- Stau2: (TS28, RNA in situ) PMID:16602821; (TS27, RNA in situ) PMID:16033648
- Fam131a: (TS28, RNA in situ) PMID:16602821
- Ext2 (exostosin glycosyltransferase 2): (TS28, RNA in situ) PMID:16602821
- Mir708: (TS27, RNA in situ) PMID:30578296; (TS20, RNA in situ) PMID:30578296
- Phox2a: (TS27, RNA in situ) PMID:15618518; (TS21, RNA in situ) PMID:15618518
- Cpeb4: (TS27, RNA in situ) PMID:16033648
- Agk: (TS22, RNA in situ) PMID:14681479
- Gch1: (TS22, RNA in situ) PMID:14681479
- BC006965: (TS28, RNA in situ) PMID:16602821
- Uchl1: (TS28, RNA in situ) PMID:16602821; (TS28, knock-in reporter); 2 more
- Dnajc28: (TS28, knock-in reporter) PMID:24194600
- Pdzrn3 (PDZ domain containing RING finger 3): (TS23, RNA in situ) PMID:21267068
- Nudt2: (TS22, RNA in situ) PMID:14681479
- Smarcd3: (TS23, RNA in situ) PMID:14701856; (TS21, RNA in situ) PMID:15618518; 1 more
- Washc3: (TS28, RNA in situ) PMID:16602821
- Zrsr2: (TS27, RNA in situ) PMID:16033648
- Pcgf3: (TS21, RNA in situ) PMID:15618518
- Atxn2: (TS28, immunohistochemistry) PMID:9668173
- Eif2b4: (TS28, RNA in situ) PMID:16602821
- Abcf1: (TS28, knock-in reporter) PMID:28542262
- Mccc1: (TS22, RNA in situ) PMID:14681479
- Gsc: (TS22, RNA in situ) PMID:14681479
- Cadps2 (Ca2+-dependent activator protein for secretion 2): (TS24, immunohistochemistry) PMID:16506193
- Ccnl2: (TS22, RNA in situ) PMID:14681479
- Nrg3: (TS28, RNA in situ) PMID:9275162
- Gmppa: (TS28, RNA in situ) PMID:16602821
- Ptcd1: (TS27, RNA in situ) PMID:16033648
- Pbk: (TS22, RNA in situ) PMID:14681479
- Gli2: (TS28, RNA in situ) PMID:16602821
- Ndrg2: (TS21, RNA in situ) PMID:15618518; (TS22, RNA in situ) PMID:14681479; 1 more
- Ddah2: (TS22, RNA in situ) PMID:14681479
- Adra2c: (TS28, RNA in situ) PMID:16602821
- Strn3: (TS28, knock-in reporter) PMID:24194600
- Pde10a: (TS23, RNA in situ) PMID:21267068; (TS22, RNA in situ) PMID:14681479
- Ulk2: (TS22, RNA in situ) PMID:14681479
- Gbe1: (TS22, RNA in situ) PMID:14681479
- Ube3c: (TS22, RNA in situ) PMID:14681479
- Pde8b: (TS22, RNA in situ) PMID:14681479
- Idh2 (isocitrate dehydrogenase 2 (NADP+), mitochondrial): (TS22, RNA in situ) PMID:14681479
- Dnajc9: (TS28, knock-in reporter) PMID:24194600
- Slc50a1: (TS28, knock-in reporter) PMID:24194600
- Glo1: (TS28, RNA in situ) PMID:16602821
- Ahcyl2: (TS22, RNA in situ) PMID:14681479
- Gpx1: (TS22, RNA in situ) PMID:14681479
- Bmyc: (TS28, RNA in situ) PMID:16602821
- Cxcr2: (TS21, immunohistochemistry) PMID:11444905
- Scrt2: (TS28, RNA in situ) PMID:16602821; (TS28, RNA in situ) PMID:16773660; 1 more
- Kremen1: (TS22, RNA in situ) PMID:14681479; (TS23, RNA in situ) PMID:21267068
- Avpr1b: (TS28, RNA in situ) PMID:16602821
- Gnb1l: (TS28, RT-PCR) PMID:14614146
- Cds2: (TS28, RNA in situ) PMID:16602821
- Enah: (TS28, RNA in situ) PMID:16602821
- Lhx8: (TS27, RNA in situ) PMID:15618518; (TS21, RNA in situ) PMID:15618518
- Slc7a4: (TS23, RNA in situ) PMID:21267068
- Cnot4: (TS27, RNA in situ) PMID:16033648
- Slk: (TS22, immunohistochemistry) PMID:12480135
- Klc1: (TS28, RNA in situ) PMID:16602821
- Mgst1 (microsomal glutathione S-transferase 1): (TS22, RNA in situ) PMID:14681479
- Ggt7: (TS22, RNA in situ) PMID:14681479
- Gfra2: (TS26, RNA in situ) PMID:28558017
- Adcy1 (adenylate cyclase 1): (TS21, RNA in situ) PMID:15844169; (TS28, RNA in situ) PMID:16615126; 4 more
- Fmo3: (TS28, RNA in situ) PMID:16602821
- Adcy2: (TS22, RNA in situ) PMID:14681479; (TS23, RNA in situ) PMID:17229090; 2 more
- E2f4: (TS22, RNA in situ) PMID:14681479; (TS28, RNA in situ) PMID:16602821; 1 more
- Sgms1: (TS22, RNA in situ) PMID:14681479
- Gsx1: (TS22, RNA in situ) PMID:14681479; (TS21, RNA in situ) PMID:15618518; 2 more
- Hmg20a: (TS21, RNA in situ) PMID:15618518; (TS27, RNA in situ) PMID:15618518
- Prdx5: (TS27, RNA in situ) PMID:15618518
- Gbx2: (TS21, RNA in situ) PMID:8601031; (TS21, RNA in situ) PMID:15618518; 15 more
- Wls: (TS22, RNA in situ) PMID:20549736; (TS22, immunohistochemistry) PMID:20549736; 1 more
- Unc5a: (TS24, RNA in situ) PMID:23457482; (TS28, RNA in situ) PMID:23457482
- Gpam: (TS22, RNA in situ) PMID:14681479
- Capn7: (TS28, knock-in reporter)
- Frs2: (TS26, RNA in situ) PMID:15094036
- Ncf1: (TS22, RNA in situ) PMID:14681479
- Chrm5 (cholinergic receptor, muscarinic 5): (TS28, RNA in situ) PMID:16602821
- Cdk5r1: (TS23, RNA in situ) PMID:8090221; (TS28, RNA in situ) PMID:16602821; 1 more
- Zfp638: (TS21, RNA in situ) PMID:15618518; (TS27, RNA in situ) PMID:16033648
- Trp53: (TS21, RNA in situ) PMID:15618518; (TS28, RNA in situ) PMID:16602821
- Pou4f3: (TS21, RNA in situ) PMID:15618518
- Elovl5: (TS22, RNA in situ) PMID:14681479
- Stx18: (TS28, knock-in reporter) PMID:24194600
- Jph4: (TS28, RNA in situ) PMID:16602821
- Atg4b: (TS28, RNA in situ) PMID:16602821
- Prokr1: (TS28, knock-in reporter) PMID:24194600
- Rbm12: (TS27, RNA in situ) PMID:16033648
- Cadm1: (TS28, RNA in situ) PMID:16602821; (TS24, RNA in situ) PMID:11711859; 2 more
- Rab34: (TS28, knock-in reporter) PMID:24194600
- Pcdh12: (TS28, RNA in situ) PMID:16602821
- Prdm12 (PR domain containing 12): (TS22, RNA in situ) PMID:14681479
- Fam120b: (TS28, knock-in reporter) PMID:24194600
- Aldh1l1: (TS22, RNA in situ) PMID:14681479
- H2bc4: (TS22, RNA in situ) PMID:14681479
- Cab39l: (TS28, RNA in situ) PMID:16602821
- Anxa5: (TS28, RNA in situ) PMID:16602821
- Pde7b: (TS28, RNA in situ) PMID:16602821; (TS22, RNA in situ) PMID:14681479
- Cdh5: (TS22, RNA in situ) PMID:14681479
- Nup50 (nucleoporin 50): (TS28, RNA in situ) PMID:16602821
- Hibadh: (TS28, RNA in situ) PMID:16602821
- Rara: (TS27, immunohistochemistry) PMID:8174226; (TS24, immunohistochemistry) PMID:8174226; 1 more
- Nrgnos: (TS28, RT-PCR) PMID:20693275
- Mir7-2: (TS28, RT-PCR) PMID:30578296; (TS28, northern) PMID:29887379
- Tead1: (TS21, RNA in situ) PMID:15618518
- Synj1: (TS22, RNA in situ) PMID:14681479
- Nsmf: (TS28, RNA in situ) PMID:16602821; (TS28, RNA in situ) PMID:15018815; 1 more
- Ms4a3: (TS28, immunohistochemistry) PMID:15704002
- Slc22a17: (TS22, RNA in situ) PMID:14681479; (TS28, RNA in situ) PMID:16602821
- Ctps2: (TS22, RNA in situ) PMID:14681479
- S1pr5: (TS28, RNA in situ) PMID:16602821
- Mapkapk2: (TS28, knock-in reporter)
- Gpi1: (TS22, RNA in situ) PMID:14681479
- Supt5: (TS27, RNA in situ) PMID:15618518
- Cd200: (TS28, RNA in situ) PMID:16602821
- Trim14: (TS21, RNA in situ) PMID:15618518
- Mis18a (MIS18 kinetochore protein A): (TS22, RNA in situ) PMID:14681479
- Xcr1: (TS28, RNA in situ) PMID:16602821
- Mir541: (TS27, RNA in situ) PMID:30578296; (TS20, RNA in situ) PMID:30578296
- Grk5: (TS28, knock-in reporter)
- Slc2a12 (solute carrier family 2 (facilitated glucose transporter), member 12): (TS23, RNA in situ) PMID:21267068; (TS22, RNA in situ) PMID:14681479
- Cyp4f14: (TS22, RNA in situ) PMID:14681479
- Rps6kl1: (TS28, knock-in reporter) PMID:24194600
- Ensa: (TS28, RNA in situ) PMID:16602821
- Slc12a2: (TS23, RNA in situ) PMID:11287208
- Nol8: (TS27, RNA in situ) PMID:16033648
- Npr3 (natriuretic peptide receptor 3): (TS28, RNA in situ) PMID:16602821
- Axin2: (TS23, RNA in situ) PMID:21267068; (TS20, RNA in situ) PMID:28219675; 1 more
- Preb: (TS21, RNA in situ) PMID:15618518; (TS27, RNA in situ) PMID:15618518
- Apbb1: (TS22, RNA in situ) PMID:14681479
- Ntm: (TS28, RNA in situ) PMID:16602821; (TS28, RNA in situ) PMID:34599206; 3 more
- Mepce: (TS28, knock-in reporter) PMID:24194600
- Lrp8: (TS26, RNA in situ) PMID:28558017
- Brwd1 (bromodomain and WD repeat domain containing 1): (TS22, RNA in situ) PMID:14681479; (TS27, RNA in situ) PMID:16033648
- Dennd6b: (TS23, RNA in situ) PMID:21267068
- Sirt1: (TS28, RNA in situ) PMID:16602821
- Heyl: (TS28, knock-in reporter) PMID:24194600
- Psen1: (TS28, knock-in reporter) PMID:24194600; (TS28, RNA in situ) PMID:16602821
- Ccn1: (TS22, RNA in situ) PMID:14681479
- Kcnq2: (TS28, RNA in situ) PMID:9666519
- 1700128F08Rik: (TS27, RNA in situ) PMID:16033648
- Vps26c: (TS22, RNA in situ) PMID:14681479
- Bmp6: (TS28, RNA in situ) PMID:16602821
- Ceacam14: (TS28, RNA in situ) PMID:16602821
- Pinx1: (TS27, RNA in situ) PMID:16033648
- Cacna1d: (TS24, RNA in situ) PMID:19959638; (TS20, RNA in situ) PMID:19959638; 1 more
- Guca1a: (TS28, RNA in situ) PMID:16602821
- Pias4: (TS28, RT-PCR) PMID:10854042
- Trp53inp1: (TS22, RNA in situ) PMID:14681479
- Shc4: (TS24, RNA in situ) PMID:22948967
- Cdk4: (TS22, RNA in situ) PMID:14681479; (TS28, RNA in situ) PMID:16602821
- Dnaaf2: (TS28, knock-in reporter) PMID:24194600
- Ankfy1 (ankyrin repeat and FYVE domain containing 1): (TS28, western) PMID:28588446; (TS27, RNA in situ) PMID:15618518; 1 more
- Zfp260: (TS21, RNA in situ) PMID:15618518
- Smarcc1: (TS21, RNA in situ) PMID:15618518
- Ptpn23: (TS28, knock-in reporter) PMID:19378249
- Cyb5d2: (TS28, knock-in reporter) PMID:24194600
- Inpp5f: (TS24, RNA in situ) PMID:15964807
- Frat1: (TS28, knock-in reporter) PMID:10534617
- Cdc42: (TS23, RNA in situ) PMID:21267068
- Grin2a: (TS28, RNA in situ) PMID:16602821
- Slc27a1: (TS22, RNA in situ) PMID:14681479; (TS23, RNA in situ) PMID:21267068
- Bltp1: (TS28, knock-in reporter) PMID:24194600
- Sart3: (TS27, RNA in situ) PMID:16033648
- Mesp1: (TS27, RNA in situ) PMID:15618518
- Hecw1: (TS22, RNA in situ) PMID:14681479
- Smarcb1: (TS21, RNA in situ) PMID:15618518
- Rtn3: (TS27, RNA in situ) PMID:15618518; (TS21, RNA in situ) PMID:15618518
- Cmklr1: (TS28, RNA in situ) PMID:16602821
- Hsf1: (TS28, knock-in reporter) PMID:24194600
- Ssh2: (TS27, RNA in situ) PMID:18442045; (TS27, immunohistochemistry) PMID:18442045
- Cd5l (CD5 antigen-like): (TS28, RNA in situ) PMID:16602821
- Mylk: (TS28, RNA in situ) PMID:16602821
- Vps13a: (TS28, RNA in situ) PMID:16602821
- Wnt5b: (TS28, RNA in situ) PMID:16602821
- Rbm26: (TS27, RNA in situ) PMID:16033648
- Gpr183: (TS28, RNA in situ) PMID:16602821
- Ccr6: (TS28, RNA in situ) PMID:16602821
- Foxk1 (forkhead box K1): (TS27, RNA in situ) PMID:15618518; (TS28, RNA in situ) PMID:16602821
- Dedd: (TS28, RNA in situ) PMID:16602821
- Vopp1: (TS28, knock-in reporter) PMID:24194600
- Ppp2cb: (TS28, RNA in situ) PMID:16602821
- Lhx4: (TS21, RNA in situ) PMID:15618518; (TS27, RNA in situ) PMID:15618518
- Gls: (TS22, RNA in situ) PMID:14681479
- Tecpr1: (TS22, RNA in situ) PMID:17953485
- Dlg3: (TS28, RNA in situ) PMID:16602821
- Plk1: (TS22, RNA in situ) PMID:14681479
- Pfkfb2: (TS22, RNA in situ) PMID:14681479
- Extl3 (exostosin-like glycosyltransferase 3): (TS22, RNA in situ) PMID:14681479; (TS22, RNA in situ) PMID:15246697; 2 more
- Nrp2: (TS20, RNA in situ) PMID:18617019; (TS23, RNA in situ) PMID:20006658; 3 more
- Gldc: (TS28, RNA in situ) PMID:16602821
- Id3: (TS27, RNA in situ) PMID:15618518; (TS21, RNA in situ) PMID:15618518; 1 more
- Phf21b: (TS21, RNA in situ) PMID:15618518; (TS27, RNA in situ) PMID:15618518
- Slc17a6: (TS20, RNA in situ) PMID:31872525; (TS23, RNA in situ) PMID:21267068
- Bptf: (TS28, RNA in situ) PMID:16602821
- Clpx: (TS28, knock-in reporter) PMID:24194600
- Cdkn2c: (TS28, RNA in situ) PMID:16602821
- Htr5b: (TS28, RNA in situ) PMID:16602821
- Uncx: (TS22, RNA in situ) PMID:14681479; (TS20, RNA in situ) PMID:9286595; 1 more
- Osr2: (TS27, RNA in situ) PMID:15618518
- Ntn4: (TS28, RNA in situ) PMID:16602821; (TS28, RT-PCR) PMID:11038171
- Rapgef3: (TS23, RNA in situ) PMID:21267068
- Vamp2: (TS22, RNA in situ) PMID:14681479; (TS28, RNA in situ) PMID:16602821
- Mitf: (TS23, RNA in situ) PMID:21267068
- Pde1b: (TS28, knock-in reporter); (TS22, RNA in situ) PMID:14681479; 1 more
- Ywhag: (TS28, RNA in situ) PMID:16602821; (TS22, RNA in situ) PMID:14681479
- Elmo2: (TS28, RNA in situ) PMID:16602821; (TS25, RNA in situ) PMID:31521773
- Clcn2: (TS28, RNA in situ) PMID:16602821
- Parp9: (TS28, RNA in situ) PMID:16602821
- Nts: (TS28, RNA in situ) PMID:16602821
- Bmp5: (TS28, RNA in situ) PMID:16602821
- Set: (TS28, RNA in situ) PMID:10847589
- Gp1bb: (TS28, RNA in situ) PMID:16602821
- Ndrg4: (TS28, RNA in situ) PMID:16602821; (TS21, RNA in situ) PMID:15618518; 1 more
- Steap1: (TS28, RNA in situ) PMID:16602821
- Hif1a: (TS28, RNA in situ) PMID:16602821
- Crabp2: (TS22, RNA in situ) PMID:1333403; (TS26, RNA in situ) PMID:1333403
- Cntf: (TS22, RNA in situ) PMID:17953485; (TS22, RNA in situ) PMID:14681479
- Aldh7a1: (TS28, RNA in situ) PMID:16602821; (TS22, RNA in situ) PMID:14681479
- Mnt: (TS21, RNA in situ) PMID:15618518
- Dusp18: (TS28, RNA in situ) PMID:16602821
- Ecel1 (endothelin converting enzyme-like 1): (TS28, RNA in situ) PMID:16602821
- Parg (poly (ADP-ribose) glycohydrolase): (TS28, knock-in reporter) PMID:24194600
- Fzd3: (TS22, RNA in situ) PMID:14681479; (TS23, RNA in situ) PMID:21267068; 2 more
- Sox10: (TS27, RNA in situ) PMID:15618518; (TS21, RNA in situ) PMID:15618518
- Ccnd1: (TS28, RNA in situ) PMID:16602821
- Tusc3: (TS22, RNA in situ) PMID:14681479
- Necab2 (N-terminal EF-hand calcium binding protein 2): (TS21, RNA in situ) PMID:11641222
- Srr: (TS22, RNA in situ) PMID:14681479
- Hes1: (TS28, RNA in situ) PMID:16602821; (TS21, RNA in situ) PMID:15618518
- Fscn1: (TS20, RNA in situ) PMID:15465486; (TS22, RNA in situ) PMID:15465486; 1 more
- Prpf3: (TS27, RNA in situ) PMID:16033648
- Lynx1: (TS22, RNA in situ) PMID:14681479; (TS28, RNA in situ) PMID:16602821
- Elavl4: (TS28, RNA in situ) PMID:16602821; (TS27, RNA in situ) PMID:16033648
- Cript (cysteine-rich PDZ-binding protein): (TS28, knock-in reporter) PMID:24194600
- Fgf12: (TS28, RNA in situ) PMID:10644718; (TS22, RNA in situ) PMID:14681479
- Gpnmb: (TS28, knock-in reporter) PMID:24194600
- Ptger4: (TS28, RNA in situ) PMID:16602821
- Cenpw (centromere protein W): (TS23, RNA in situ) PMID:21267068
- Gpr139: (TS26, RNA in situ) PMID:16378626
- Myorg: (TS28, knock-in reporter) PMID:24194600
- Arhgef25: (TS23, RNA in situ) PMID:21267068
- Rufy2 (RUN and FYVE domain-containing 2): (TS27, RNA in situ) PMID:16033648
- Slc75a1: (TS28, knock-in reporter) PMID:24194600
- Zbtb4: (TS28, knock-in reporter) PMID:24194600
- Lnx1: (TS28, RNA in situ) PMID:11922143
- Rorb: (TS28, knock-in reporter) PMID:25071457; (TS22, RNA in situ) PMID:17953485; 3 more
- Hes5: (TS28, RNA in situ) PMID:16602821; (TS21, RNA in situ) PMID:15618518; 1 more
- Nckap1: (TS28, RNA in situ) PMID:16602821
- Csnk2a2: (TS22, RNA in situ) PMID:14681479; (TS23, RNA in situ) PMID:21267068
- Dpysl2: (TS28, RNA in situ) PMID:16602821; (TS22, RNA in situ) PMID:14681479
- Cckbr: (TS28, RNA in situ) PMID:16602821
- Rgs4 (regulator of G-protein signaling 4): (TS28, knock-in reporter)
- Akr1a1: (TS22, RNA in situ) PMID:14681479
- Mir335 (microRNA 335): (TS27, RNA in situ) PMID:30578296
- Gars1: (TS22, RNA in situ) PMID:14681479
- Cdh22: (TS28, RNA in situ) PMID:20723620; (TS28, RNA in situ) PMID:16602821; 3 more
- Egfr: (TS28, RNA in situ) PMID:16602821
- Agap1: (TS28, RNA in situ) PMID:16602821
- Cryge: (TS28, RNA in situ) PMID:16602821
- Tlcd5: (TS28, knock-in reporter) PMID:24194600
- Dynlrb1 (dynein light chain roadblock-type 1): (TS28, RNA in situ) PMID:16602821
- Nt5c: (TS28, knock-in reporter) PMID:24194600
- Zfp821: (TS21, RNA in situ) PMID:15618518
- Scg2: (TS28, knock-in reporter) PMID:24194600; (TS22, RNA in situ) PMID:14681479; 1 more
- Ppm1n: (TS28, RNA in situ) PMID:16602821
- Cux2: (TS27, RNA in situ) PMID:15618518; (TS21, RNA in situ) PMID:15618518
- Ube2g2: (TS22, RNA in situ) PMID:14681479

Structure: thalamus
Identifier: EMAPA:17540
Parent terms: part of diencephalon
Child terms with annotated genes: thalamus mantle layer (298); thalamus marginal layer (3); thalamus ventricular layer (229); interthalamic adhesion (1); dorsal thalamus (273); thalamic nucleus (237); thalamus vascular element (1); thalamus subventricular zone (2)
